# protein homotrimerization

Organism: Arabidopsis thaliana
Source: Gene Ontology annotations
Aspect: biological process
Evidence codes: IDA direct assay; ISS sequence or structural similarity

The formation of a protein homotrimer, a macromolecular structure consisting of three noncovalently associated identical subunits.

Genes annotated directly (3):
- GAMMA CA1 (gamma carbonic anhydrase 1): involved in, ISS
- GAMMA CA2 (gamma carbonic anhydrase 2): involved in, IDA PMID:19808034
- GAMMA CA3 (gamma carbonic anhydrase 3): involved in, ISS

Identifier: GO:0070207
Synonyms: protein homotrimer assembly; protein homotrimer biosynthesis; protein homotrimer biosynthetic process; protein homotrimer formation
Parent terms: is a protein homooligomerization; is a protein trimerization
